Organism: Rattus norvegicus
Source: NetPath, Enrichment Map gene sets
Note: members projected from human orthologs

Genes (204):
Acbd6 Acly Acp1 Acta1 Actr10 Ada Adam9 Ahcy Akt1 Anxa11 Anxa2 Arhgap35 Arhgdib Arhgef2 Arhgef6 Arhgef7 Atf2 Atp1a1 Atp1a3 Bcl10 Bdh1 Bmf Cabin1 Caskin2 Cbl
Cblb Cct8 Cd2 Cd28 Cd2ap Cd3d Cd3e Cd3g Cd4 Cd5 Cd7 Cd80 Cd82 Cd84 Cd86 Cdk1 Cebpb Cgn Chuk Cltc Creb1 Crebbp Crk Crkl Ctla4
Ctnnb1 Cyfip1 Dbnl Ddx3x Def6 Dgka Diaph1 Dnajb1 Dnm2 Dock2 Dok1 Dok2 Dpysl2 Dusp3 Dyrk1a Dyrk1b Egr1 Eif3m Elmo1 Enah Eno2 Epha3 Eprs1 Evl Fer
Flnb Fyb1 G6pd Gab2 Gdi2 Git2 Golga5 Grap Grap2 Grb2 Gsk3b Hdac7 Hgs Hnrnph3 Homer3 Hsp90ab1 Ikbkb Inpp5d Itk Itpr1 Itsn2 Jak3 Khdrbs1 Kirrel1 Lat
Lax1 Lck Lcp2 Ldhb Lnpep Lpxn Ly9 Lyn Map2k1 Map2k2 Map3k8 Mapk1 Mapk11 Mapk14 Mapk3 Mapk8 Mpzl1 Msl2 Mtmr10 Muc1 Nck1 Nedd9 Nfam1 Nfatc2 Nfkb1
Nfkbia Nfkbib Ogn Pak1 Pard3 Pgm1 Pi4ka Pik3ap1 Pik3c2b Pik3r1 Pik3r2 Pkm Pkp4 Plcg1 Plcg2 Ppp3cb Prkcd Prkd1 Prkd2 Prpf4b Pstpip1 Ptk2 Ptk2b Ptpn11 Ptpn12
Ptpn22 Ptpn3 Ptpn6 Ptpra Ptprc Pttg1ip Pxn R3hcc1l Raf1 Ran Rap1a Rasa1 Rasgrp1 Rasgrp2 Rela Ripk2 Sdcbp Sh2d2a Sh2d3c Sh3bp2 Shc1 Sit1 Skap1 Skap2 Sla
Slamf6 Snrnp70 Sos1 Src Stam2 Stat1 Stk39 Stk4 Syk Tec Tfrc Trat1 Trim25 Tsg101 Tuba1a Tuba4a Tubb5 Txk Ubash3b Unc119 Vasp Vav1 Vav2 Vav3 Wdr1
Wipf1 Ywhaz Zap70 Zdhhc17

Pathway: TCR
